PFOCR Pathways 2023
Organism: Homo sapiens
Source: Enrichr
Each entry lists genes read from a pathway figure of a published paper.

PORCN, GSK3B, APC, TNKS, LRP6, LRP5 (PMC7348953 F1)
GSK3B, ANXA2, CDH1, AKT1, AKT2, MET (PMC7840724 F8)
RHOA, PAK1, MARCKS, RAC1, LPA, DGKZ (PMC8042443 F7)
COIL, SOX2, GLI2, FOXO3, GLI1 (PMC8020906 F3)
ROM1, CIB2, CIB1, PAF1, CDC42 (PMC7002344 F10)
FOXA2, TG, IRS1, IRS2, FOXO1 (PMC2712626 F1)
CD86, LAG3, ARG1, CTLA4, ADA (PMC7970116 F1)
CD86, LAG3, APC, CD80, CTLA4, JAK1, MDM2, JAK2 (PMC5896702 F2)
PCNA, TIA1, FANCD2, CDK1, BRCA1, RNASEH1, ATR (PMC6322364 F7)
XCR1, CXCL9, XCL1, CXCR3, IFNG, IRF8 (PMC7254133 F7)
KL, PIGQ, SI, GDNF, LRRK2, GLP1R, PDGFB, GPI (PMC7905684 F1)
SMAD3, SMAD2, SMAD4, ILK, SMAD7 (PMC7779530 F2)
ADIPOQ, IL4, ADIPOR1, IL18, ADIPOR2, APPL1 (PMC4317307 F7)
NRP1, NRP2, PIGF, VEGFA, VEGFB (PMC7255381 F4)
UNK, CYLD, MAVS, DHX58, ATG5, ATG12 (PMC4768675 F9)
MYD88, GSDMD, NLRP3, FADD, NOD2, TNF, RIPK1, TLR4 (PMC7884371 F2)
LATS2, LATS1, RHEB, TAFAZZIN, MST1, PTEN, SLC1A5, TEAD1 (PMC7081792 F1)
PINK1, TBK1, CGAS, ULK1, SQSTM1, OPTN (PMC6610018 F4)
TH, MME, MYC, ATM, SIL1, RORA, LAT, CS (PMC7249037 F5)
SMAD2, BAD, AKT1, BAX, FOXO1 (PMC7397304 F6)
TGFB1, ILK, CDH1, MTOR, EGFR (PMC6533683 F5)
EGF, JUN, STAT3, SRF, FOS, GRB2 (PMC3831179 F14)
PFKFB3, PKM, PFKL, G6PD, G6PDX, FOXO1, HK2 (PMC7991106 F1)
BCR, CD40, IL21, CD4, TLR7, ICOS (PMC6614380 F1)
CD52, SYK, BTK, CD38, MTOR, IL2 (PMC7677104 F5)
RHEB, PLP2, TSC2, TSC1, GRB2, CBL (PMC7677787 F2)
ULK1, BNIP1, MTOR, ATG5, ATG12 (PMC7442051 F1)
RHEB, PLP2, TSC2, TSC1, DEPTOR, MTOR (PMC7685642 F3)
RHEB, TBC1D7, TSC2, TSC1, SLC38A9, PDK1, MTOR (PMC7155771 F2)
SMARCD1, SMARCC1, SMARCC2, SMARCB1, ACTL6A, ARID1A, ARID1B, SMARCA4 (PMC7573576 F2)
SOCS3, IRS1, IRS2, STAT3, MAK, GRB2, JAK2 (PMC7878386 F1)
RPTOR, EGF, RPS6KB1, EIF4G1, GRB2, RICTOR, EIF4E, MTOR (PMC6461560 F4)
TXNIP, NLRP3, TRAF2, ATF6, EIF2A, ATF4 (PMC7499294 F2)
MET, TNF, MTOR, GAS6, BMP7, VTN (PMC7225923 F2)
RHEB, IRS2, PDK1, DEPTOR, MTOR (PMC7975969 F2)
RHOA, RAC1, ARF6, CDC42, NUMB (PMC7058937 F2)
FXR1, MYD88, NLRP3, ATF6, SIRT1 (PMC6977016 F3)
MADD, IL4, CASP9, MYC, CLTA, INA, CD14 (PMC8046533 F3)
WEE1, DAP, MYB, CDK2, CDK1, TTK, MYT1 (PMC7272692 F4)
GSK3B, BRAF, HLA-G, ULBP2, CXCL16 (PMC7916216 F2)
